HELIX syndrome
Homo sapiens, Alliance of Genome Resources disease annotations

A syndrome characterized by hypohidrosis, electrolyte imbalance, lacrimal gland dysfunction, ichthyosis, and xerostomia that has material basis in homozygous mutation in the CLDN10 gene on chromosome 13q32.

Identifier: DOID:0070746
Synonyms: HELIX; hypohidrosis, electrolyte imbalance, lacrimal gland dysfunction, ichthyosis, and xerostomia
Parent terms: is a autosomal recessive disease; is a trichothiodystrophy; is a syndrome; is a Water-Electrolyte Imbalance; is a Hyperhidrosis; is a Xerostomia
Evidence codes: IAGP association of genotype and phenotype

Associated genes (1):
- CLDN10 (claudin 10): implicated, IAGP
